Organism: Caenorhabditis elegans
Source: WormEnrichr library Coexpression Predicted GO Molecular Function 2018
Set type: genes predicted for the term from their co-expression with genes already linked to it

Genes (151):
acaa-2, adh-5, adk-1, aldo-1, alh-1, alh-12, alh-5, alh-6, anmt-2, aprt-1, apy-1, aqp-7, asb-2, asg-1, asg-2, atp-5, B0250.5, baf-1, bca-1, bca-2, C07D8.6, C14B9.10, C18B2.5, C34C12.8, C45E5.1,
C46G7.1, C47G2.3, cept-1, cpr-5, cri-3, ctsa-3.1, cyc-2.1, cyn-1, cyn-3, daf-22, dbt-1, dlc-1, dnpp-1, dpyd-1, ech-5, ech-7, eif-1, eif-2gamma, eif-3.E, eif-3.F, eif-3.G, eif-3.H, eif-6, elo-1, elo-2,
erd-2.2, etfa-1, exc-15, F01G4.6, F08F8.7, F09E5.3, F45H10.2, F49C12.12, F58F12.1, fkb-2, garr-1, gcst-1, glt-1, got-1.2, got-2.2, gst-36, gsto-1, gta-1, haao-1, haf-4, haf-9, hpo-18, hpo-8, hprt-1, hsd-3,
isp-1, kat-1, mai-2, mdh-1, mdh-2, mev-1, misc-1, mpc-1, mpc-2, mrpl-11, mrpl-39, mrps-6, mtss-1, nduf-7, nduf-9, ndus-8, ned-8, oatr-1, ostd-1, otub-1, pas-1, pas-2, pas-5, pas-7, pbs-2,
pbs-3, pbs-4, pbs-5, pbs-6, pcp-4, pfn-2, pgk-1, psme-3, R07E3.1, ran-4, rbx-1, rhi-1, rhr-1, rpb-10, rpb-6, rpb-8, rpia-1, sdha-1, sdhd-1, slc-36.2, smd-1, snr-3, snu-13, sod-1, sod-2,
spl-1, sucl-2, swt-7, T02H6.11, T10F2.2, T27E9.2, tba-4, timm-23, tin-10, tin-13, tnt-2, tomm-20, tpi-1, ubc-13, ubc-18, ucr-1, ucr-11, vha-1, vha-16, vha-4, vha-9, Y22D7AL.10, Y39G8B.1, Y47D3A.21, Y82E9BR.3,
zip-3

Gene list: proton-transporting ATP synthase activity, rotational mechanism (GO:0046933)
